Organism: Danio rerio
Source: Alliance of Genome Resources disease annotations
Evidence codes: IEA electronic annotation

Associated genes (1):
- akt1 (AKT serine/threonine kinase 1): implicated via orthology, IEA based on AKT1 (Hsa), Akt1 (Mmu)

Disease: Proteus syndrome
A syndrome characterized by highly variable, progressive features including asymmetric and disproportionate overgrowth of body parts, connective tissue nevi, epidermal nevi, dysregulated adipose tissue, vascular malformations, dysmorphic facies with seizures or intellectual disability, and tumors that has material basis in mosaicism for a somatic activating mutation in the AKT1 gene on chromosome 14q32.3. There is significant risk of deep vein thrombosis.
Identifier: DOID:13482
Synonyms: Elephant Man Disease; partial gigantism of hands and feet, nevi, hemihypertrophy, and macrocephaly; Proteus like syndrome
Parent terms: is a bone development disease; is a syndrome; is a Congenital Limb Deformities; is a Multiple Abnormalities
